Gene list: PMC4496176-oncotarget-06-8687-s002.xls-prostate down-regulated-Unnamed 31
Species: Homo sapiens
Database: Enrichr library Rummagene signatures
Study: PMC4496176
Set type: gene sets mined from supplementary tables of open-access papers
Resource: https://rummagene.com/

Labelled down (42):
ADCY3, ADCY6, ADCY9, AQP2, AQP3, AQP4, ARHGDIA, ARHGDIB, AVP, AVPR2, CREB1, CREB3, CREB3L1, CREB3L2, CREB3L3, CREB3L4, CREB5, DCTN1, DCTN2, DCTN4, DCTN5, DCTN6, DYNC1H1, DYNC1I1, DYNC1LI1,
DYNC1LI2, DYNC2H1, DYNC2LI1, DYNLL1, DYNLL2, GNAS, NSF, PRKACA, PRKACB, PRKX, PRKY, RAB11A, RAB11B, RAB5A, RAB5B, RAB5C, VAMP2
